Organism: Mus musculus
Source: Mouse Genome Informatics, Mammalian Phenotype annotations of single-gene genotypes

Genes whose perturbation gives this phenotype (1):
- Rogdi (rogdi homolog): Rogdi<tm1.2Ics>/Rogdi<tm1.2Ics> PMID:38172607

Phenotype: abnormal paramedian lobule morphology
any structural anomaly in the anterior portion of the posteroinferior lobule of the cerebellum
Identifier: MP:0010004
Synonyms: abnormal paramedial lobule morphology; abormal PML morphology
Parent terms: is a abnormal cerebellum hemisphere lobule morphology
